Gene list: TG(20:3n6/16:0/20:4(8Z,11Z,14Z,17Z))
Species: Homo sapiens
Database: Harmonizome dataset HMDB Metabolites of Enzymes
Link: http://www.hmdb.ca/metabolites/HMDB53684
Set type: metabolite
Association: protein-metabolite associations by manual literature curation
Measurement: association by literature curation

Genes (34):
- PLB1 (phospholipase B1)
- APOC3 (apolipoprotein C3)
- MOGAT3 (monoacylglycerol O-acyltransferase 3)
- P4HB (prolyl 4-hydroxylase subunit beta)
- CPT1B (carnitine palmitoyltransferase 1B)
- CEL (carboxyl ester lipase)
- APOA4 (apolipoprotein A4)
- SLC27A1 (solute carrier family 27 member 1)
- APOA1 (apolipoprotein A1)
- LIPF (lipase F, gastric type)
- LIPA (lipase A, lysosomal acid type)
- MOGAT2 (monoacylglycerol O-acyltransferase 2)
- CD36 (CD36 molecule (CD36 blood group))
- CPT1A (carnitine palmitoyltransferase 1A)
- PNLIP (pancreatic lipase)
- DGAT1 (diacylglycerol O-acyltransferase 1)
- APOE (apolipoprotein E)
- APOB (apolipoprotein B)
- CES1 (carboxylesterase 1)
- MOGAT1 (monoacylglycerol O-acyltransferase 1)
- PNLIPRP1 (pancreatic lipase related protein 1)
- LPL (lipoprotein lipase)
- DGAT2 (diacylglycerol O-acyltransferase 2)
- PNPLA4 (patatin like domain 4, phospholipase and triacylglycerol lipase)
- PNPLA3 (patatin like domain 3, 1-acylglycerol-3-phosphate O-acyltransferase)
- LIPE (lipase E, hormone sensitive type)
- LIPG (lipase G, endothelial type)
- CPT2 (carnitine palmitoyltransferase 2)
- MGLL (monoglyceride lipase)
- CETP (cholesteryl ester transfer protein)
- PNLIPRP2 (pancreatic lipase related protein 2 (gene/pseudogene))
- LIPC (lipase C, hepatic type)
- MTTP (microsomal triglyceride transfer protein)
- APOA5 (apolipoprotein A5)
